# cataract 15 multiple types

Organism: Xenopus tropicalis
Source: Alliance of Genome Resources disease annotations
Evidence codes: IEA electronic annotation

A cataract that has material basis in heterozygous mutation in the MIP gene on chromosome 12q13.

Associated genes (1):
- mip (major intrinsic protein of lens fiber): implicated via orthology, IEA based on MIP (Hsa), Mip (Mmu)

Identifier: DOID:0110251
Synonyms: CTRCT15; MIP-RELATED CONDITION
Parent terms: is a autosomal dominant disease; is a cataract
